GO term: negative regulation of T-helper 17 type immune response
Species: Macaca mulatta
Database: Gene Ontology annotations
Description: Any process that stops, prevents or reduces the frequency, rate or extent of T-helper 17 type immune response.
Identifier: GO:2000317
Synonyms: negative regulation of Th17 immune response
Parent terms: is a negative regulation of adaptive immune response based on somatic recombination of immune receptors built from immunoglobulin superfamily domains; is a regulation of T-helper 17 type immune response
Regulates: negatively regulates T-helper 17 type immune response
Child terms with annotated genes: negative regulation of T-helper 17 cell differentiation (11)
Aspect: biological process
Evidence codes: IEA electronic annotation

Genes annotated directly (2):
- IL27RA (interleukin 27 receptor subunit alpha): involved in, IEA
- SMAD7 (SMAD family member 7): involved in, IEA

Further genes annotated to more specific terms (10):
- FOXP3 (forkhead box P3)
- CD69 (CD69 molecule)
- IL2 (interleukin 2)
- ASCL2 (achaete-scute family bHLH transcription factor 2)
- ZC3H12A (zinc finger CCCH-type containing 12A)
- STAT5A (signal transducer and activator of transcription 5A)
- TBX21 (T-box transcription factor 21)
- RC3H1 (ring finger and CCCH-type domains 1)
- RC3H2 (ring finger and CCCH-type domains 2)
- LOXL3 (lysyl oxidase like 3)
